Disease: generalized epilepsy with febrile seizures plus 1
Species: Homo sapiens
Database: Rat Genome Database disease ontology annotations
Description: A generalized epilepsy with febrile seizures plus that has material basis in heterozygous mutation in SCN1B on chromosome 19q13.11.
Identifier: DOID:0111302
Synonyms: GEFS+1; GEFSP1; GEFS, type 1; generalised epilepsy with febrile seizures plus 1; generalised epilepsy with febrile seizures plus type 1; generalized epilepsy with febrile seizures plus, type 1
Parent terms: is a generalized epilepsy with febrile seizures plus
Evidence codes: EXP inferred from experiment; IAGP association of genotype and phenotype

Genes annotated directly (2):
- SCN1B (sodium voltage-gated channel beta subunit 1): EXP from CTD; IAGP from ClinVar; IAGP from OMIM; 8 more
- SCN1A (sodium voltage-gated channel alpha subunit 1): IAGP from ClinVar PMID:11254444; IAGP from ClinVar PMID:12919402; IAGP from ClinVar PMID:17347258; 3 more
